acidic amino acid transport
Gallus gallus, Gene Ontology annotations

The directed movement of acidic amino acids, amino acids with a pH below 7, into, out of or within a cell, or between cells, by means of some agent such as a transporter or pore.

Identifier: GO:0015800
Parent terms: is a amino acid transport
Child terms with annotated genes: glutamate secretion (2); aspartate transmembrane transport (10); L-glutamate import (16); gamma-aminobutyric acid import (2)
Aspect: biological process
Evidence codes: IEA electronic annotation

Genes annotated directly (1):
- SLC38A2 (solute carrier family 38 member 2): involved in, IEA

Further genes annotated to more specific terms (23):
- SLC1A2 (solute carrier family 1 member 2)
- SLC1A1 (solute carrier family 1 member 1)
- KCNK7 (potassium two pore domain channel subfamily K member 7)
- SLC17A8 (solute carrier family 17 member 8)
- SLC1A4 (solute carrier family 1 member 4)
- SLC7A11 (solute carrier family 7 member 11)
- SLC32A1 (solute carrier family 32 member 1)
- TTYH3 (tweety family member 3)
- BEST1 (bestrophin 1)
- ARL6IP5 (ADP ribosylation factor like GTPase 6 interacting protein 5)
- LOC428322 (excitatory amino acid transporter 5-like)
- SLC1A6 (solute carrier family 1 (high affinity aspartate/glutamate transporter), member 6)
- LOC107056693 (uncharacterized LOC107056693)
- SLC3A1 (solute carrier family 3 member 1)
- SLC25A12 (solute carrier family 25 member 12)
- VPS54 (VPS54 subunit of GARP complex)
- SLC25A22 (solute carrier family 25 member 22)
- SLC6A1 (solute carrier family 6 member 1)
- LRRC8D (leucine rich repeat containing 8 family member D)
- SLC1A3 (solute carrier family 1 member 3)
- LRRC8A (leucine rich repeat containing 8 VRAC subunit A)
- SLC38A6 (solute carrier family 38 member 6)
- SLC1A7 (solute carrier family 1 member 7)
